Relations of Homo sapiens ZNF202 in MSigDB transcription factor motif sets, through Pathway Commons

ZNF202 has its expression controlled by AR; ETV4; STAT6; TCF3; ZHX2.